Organism: Homo sapiens
Source: Harmonizome dataset COSMIC Cell Line Gene Mutation Profiles
Set type: cell line
Association: gene-cell line associations by mutation of gene in cell line
Measurement: gene mutation by data aggregation

Genes (547):
ZNF85, EEIG2, ATP1A1-AS1, LY9, EFNA4, GFRA2, GPR142, PARP4, ARHGEF40, LRRC14B, JAG1, CARMIL1, OR4D1, ACSM2B, GPR25, VEGFB, CHCHD5, ZW10, P4HA3, TRRAP, MACF1, ZNF395, LTB4R2, ZNF341, MRFAP1,
GTF3C3, TTLL4, ZNF780B, ZNF526, ARHGEF16, SETBP1, NAPSB, GGCX, PRMT9, CDK5RAP1, PDZD2, OSGIN1, KRT17, AP4M1, MYH4, MTA1, GBA1LP, YLPM1, LAMA5, MTHFD1, ZSCAN5DP, TANC1, ZFC3H1, FABP12, DIRAS2,
SH3GL1, STK25, ATM, SPTBN2, NUP62, KMT2C, DNAAF5, TBX6, CHD1, AHRR, SPTY2D1, AKAP8, RNF43, ZNF471, NEIL3, EXOG, HCLS1, DLGAP1, HECTD1, KLHL38, CTDSPL2, FLG, AFF4, FFAR4, TET3,
KLHDC7B, ACOT8, TRMT1, UNC13C, COPS5, DNAH11, PLEKHG4, CPSF1, TRPM3, POLR3A, TMEM63C, NLRP2, VPS18, CYP2A13, OR2A1, FBN3, TUBGCP6, KDM6B, IFI16, RBMS2, GK, RCBTB1, VPS13C, ATP10A, MAP3K21,
CAPZA1, MAGEB18, OOSP2, MYO10, CHMP4A, PLA2G7, PASD1, ZCCHC3, GNPTAB, C8A, ERVW-1, LAMA2, LRRC37A, CYP2A7, PRKDC, MUC5AC, COL26A1, USP47, TNNI1, DCP1B, CLP1, SHKBP1, SLC12A4, PBK, DIS3,
DPP6, ITGA8, HLA-C, KATNIP, ATIC, FAM90A20, ACOT2, FAM117B, CLIP4, MST1R, FAT3, NADK, TBL3, NEK6, IMPG1, LILRB2, MUC12, NXPH4, FCRL2, UPF2, KIF18B, GPAA1, CFAP92, ATF7IP, GNE,
RB1CC1, KIF4A, POLD1, CDK18, NCOR2, MGST1, HDAC6, BCLAF1, JAK1, LRRK2, GATB, EHMT1, PPP1R3A, ZNFX1, FBLN5, P4HA2, FCRL3, CYLC1, SFPQ, CPAP, PDE11A, ZNF608, RECQL5, ANKRD18B, BICRA,
EHD2, ADGRL3, POTEA, TPRA1, SRGAP2, ZBTB48, NPHP4, NRAP, USP8, USP40, NPTX1, WASF3, ACSBG1, GATAD2B, ZNF155, ZNRF4, OR52E6, ANGEL1, APC2, CCNE1, ACOT1, PRDM4, MAP10, TAS2R43, UBR2,
RAB5A, PCDH9, JMJD1C, NLRC3, MUC4, MTHFR, HSF4, FREM1, CCDC9, TAOK2, FAM149B1, DNAH9, EEF1B2, CAPN12, RHOBTB1, KCNAB1, PGM3, AKT1, DUSP10, MTCL2, MUC5B, DOCK6, MMP27, DCLK1, TIAM1,
CREB5, ZNF75A, HIPK1, POLR1B, TIMM22, PGRMC1, CPT2, ZBTB21, SSX3, HTRA1, WDR76, DYNC1LI1, ERCC3, ANKRD33, C1QL1, NEXN, NRIP1, TGM6, SLC12A5, SPATA31F1, ENPP2, GOLGA8IP, RFX5, RTN1, ZKSCAN7,
TMEM17, CHRNB2, OFD1, EFCAB5, MYO7A, LRRC8A, MKNK2, SLC5A10, STAT6, PTPRC, SERPINA2, AGAP1, NXF2B, MSANTD4, DIAPH2, PCNX2, SLC9C1, USP43, SZT2, VWF, SLC7A5, SORL1, COL4A5, LARGE1, USP28,
APP, ADAM7, SLX4, KRT34, SVEP1, SOX8, KIF22, ZNF749, HIPK2, ZNF681, ACLY, MKX, MLH3, FGFR2, PHF21B, MYO3A, TDP2, STK39, HSPD1, DYSF, KRT8, GLRX, SLC4A4, TP53, PTH2R,
SYNE1, AHNAK2, CHRFAM7A, VWA8, OR2G2, KRTAP9-8, ABCA2, CLEC16A, SNX32, EVL, PREX1, TMEM232, IFNAR1, FLNC, HTR2B, KCND2, PTPRN, IRF5, DAAM2, CCNT2, GDI1, SCARB1, ZNF324B, DLGAP3, KIF11,
TEX11, AOC2, MAGEC1, TMEM132B, PCLAF, NUTM2G, FOXP1, NBEAL2, CTNNBL1, CATSPERT, KIAA1671, CDH16, SMURF1, SLC7A13, SLC18A1, BCHE, MOGAT3, NCR2, PML, TCN2, CYTH4, MYH6, TTN, DRP2, MAMDC4,
ZNF462, RAB3GAP1, PEX6, RNF169, SCRIB, TRAPPC8, CPNE5, HTR7, TRIP4, GGNBP2, EEFSEC, EML6, PPIAL4G, ATP11B, NTRK3, RND1, GBP7, ST8SIA4, ZNF546, THUMPD2, ANGPT4, OR4A5, PCLO, ARID1B, CST4,
BOC, P3H1, CHD6, SSTR1, VCAN, NEUROD1, KMT2D, KRT81, AQP7, CXCL8, PLEK2, TLL2, KLC3, SLC6A17, PARP2, FARP1, LRRTM1, TTF1, FEM1C, NEB, ADCK1, SPPL2A, SIGLEC5, CYP4A22, NSD3,
GRK4, ACTR10, ZNF492, ZNF506, FAM13B, PAK6, CFHR3, PAK5, ABCA13, SH2D3C, EML3, MAGEB10, FBXW10, RIMS2, VRK3, TSGA10IP, LAMB2, MUC6, ACTRT1, PCNT, ARHGEF17, LRRC8D, SAC3D1, EPB41L4B, CKAP5,
ZNF98, KCNJ12, VENTX, ADCY5, COG4, CRMA, WIPF1, ARPC1A, YIPF4, CTAGE1, PREX2, ZFHX3, CCT8L2, TNR, PCOLCE, TOMM40, OBSCN, POGLUT3, HSPG2, A1CF, TAS2R16, ZDBF2, FCGR2A, SYNM, GALNT12,
ECE2, AMIGO1, ITGAL, DCX, ALMS1, SLC16A7, HS3ST3A1, OR6C1, LRP1, CPEB2, BAZ1A, CTNNB1, CNGB1, ANKRD53, DHCR24, KCNG1, SEC23IP, HLA-A, CCDC8, KSR1, SACK1C, TXNL1, VPS54, NUTF2, ARHGAP6,
ADCY8, ARHGAP31, RRP12, SEPSECS, SIRAL2, TEP1, NPHS1, RREB1, RGPD3, SYNE2, KDM4A, KRT12, CBLB, ASRGL1, NICN1, PHYH, BRWD3, SLC22A25, PDZRN4, WDFY4, CRHR1, TREX1, RP1L1, ARL13B, DOCK11,
IGHMBP2, ITPR3, GTF2A1, CYP11B2, DNAH17, CKMT1B, YBX1, SCAMP3, TAOK1, PKHD1L1, PINK1, ACAD9, TOX3, MAP3K12, USP38, LILRB4, ELOB, TIMM10B, PAMR1, EPB41L1, ADNP2, RNF40, PHACTR3, FNBP1, AHNAK,
GLI2, SLC14A1, CCL2, RBPJL, CSMD1, MYBBP1A, KCNJ3, MAMLD1, DNAJC3, SIVA1, GRHL2, ANAPC5, FNBP4, KDM4B, TUBB4B, GADD45GIP1, FAN1, SIDT1, TEKTL1, CDCA4, MATN2, STAC

Gene list: HSC-39
cell line derived from -666 (Catalogue of Somatic Mutations In Cancer)
